Organism: Homo sapiens
Source: ChEA3 tissue library, colon
Content: genes co-expressed with the factor in samples of this tissue

Co-expressed genes (300):
BOLA3, AUP1, PIN1, NDUFA7, SLC29A3, RP11-77K12.1, TRIP4, COMMD7, POLR2I, PEX14, LRRC24, FSAF1, CAAP1, PCTP, EMC4, CHMP6, CCDC159, BLOC1S4, DTNBP1, OTUB1, ABCC11, PEX16, C19orf53, OXNAD1, DR1,
ZNF226, ZNF691, LAMTOR1, NOL7, NDUFA12, CTC-487M23.8, DDX20, DCAKD, COPE, GALT, NDUFB6, SPA17, MRPL43, PRSS3, FKBP2, RNF5, DCAF6, PMF1-BGLAP, NDUFC2-KCTD14, ZNF706, COPS5, MARCHF3, TMEM143, ECD, FARS2,
F8A3, GSS, SH3BGRL3, HAUS7, AC011513.3, CDK2AP2, RP5-874C20.8, ZNF606, RP11-20I23.3, RP11-561C5.4, STX5, NELFE, AC104532.2, RP11-196G11.1, ATAT1, C14orf119, RBX1, TSLIG1, BBS1, TMSB4XP4, ABHD8, COA4, MIF4GD, WASH3P, C1orf210,
PSMD10, ABHD13, UBE2L5, CDPF1, JOSD2, FOLR2, REEP4, TMEM69, CISD1, RP11-80H5.5, ZFP64, EXOSC3, NDUFA3, AIFM2, DAD1, ZNF232, ABHD14B, RNF25, LXN, CCL15-CCL14, METAP1, PIP4K2C, GTF3C5, SNAPC2, DNAJC15,
BORCS8-MEF2B, MPV17, TTLL4, BRK1, RETREG3, GARIN5A, PPP1R7, TMED5, DNAJC17, RP11-244H3.4, POMK, TBC1D31, GATB, DDX49, ATF1, OST4, BTD, C12orf43, MFSD8, YIPF2, SQOR, IQSEC2, PLPBP, TCHP, XRCC1,
GTF2E1, AC241585.1, NPHP3-ACAD11, OSGIN1, NAA38, BFAR, TMEM134, ADGRF3, ZNF687, ATP5PF, ADRM1, RP4-613B23.5, DFFB, KXD1, CAMTA1, C1orf52, CENPM, MRPL34, RP11-849H4.2, PLPP6, EIF2B1, PIK3R2, RP11-371E8.4, PRR15L, MCEE,
SNU13, RPP25L, PEDS1, ATP6AP1, MRFAP1L1, TMEM230, CYP39A1, GOLGA7, SUCLG1, ATP5MJ, TIGAR, ZNF282, OGFOD1, ZNHIT6, RP11-404P21.8, RNF146, TOP3A, INTS4, SIRT7, ZNRF2, BIN3, MANSC1, NRF1, ISCA1, C10orf95,
C9orf152, TBC1D10A, SPATA2L, SUPT3H, SOX30, CIAPIN1, SYNJ2BP-COX16, SLC35A4, EXOSC5, RPH3AL, SNURF, DHRS4, ZBTB45, PDSS2, SDAD1, PBDC1, ZNF346, MAT2B, TECR, KGD4, HCFC1R1, ATP23, DPY19L2P3, DMAC1, PDCL3,
RSBN1L, OGDH, UBE2E2, ANKMY1, COMMD5, SPRTN, PEX11B, ETFRF1, PPDPF, CH507-9B2.1, RAD23A, ORC3, RANBP3, NUDT16L2P, PIGF, RP11-977G19.10, TMEM217, FLYWCH2, RP11-26J3.4, ASCC1, NAA16, SNX8, SRPRB, IAH1, CARD19,
STAM2, TAPBP, PFN1, B3GNT8, AL358852.1, CUX1, IFI35, CPSF4, SNRNP40, RBIS, ZFPL1, LYPLA2, CYTH1, GNG5, PIN4, TMEM187, SBDSP1, CDK9, BABAM1, RP1-169K13.3, ZNF771, TMEM258, TENT2, MAP1LC3A, STK16,
STX8, CDADC1, RP11-474G23.1, OLFML3, ATP6V0D1, ZNF767P, ATOH1, TAB1, SLC75A1, UFM1, TCN2, NABP2, RBKS, LONRF3, AC004980.7, RP11-302M6.4, NDUFB10, COG1, TTC33, SLC25A53, BRME1, RABGGTA, ANG, AK8, ST6GALNAC4,
SGSM3, PTPDC1, NDUFB4, CXCL14, PKN2, MTLN, CCR10, MTG1, UBA5, PARP3, EAF2, NTHL1, KCTD14, BOLA2, RPS27L, MRPS11, PRXL2B, TREX1, ZP3, ARL6IP6, COMMD3-BMI1, TMEM98, NUPR1, YIPF5, SLC35E2A

Transcription factor: ZNF576 (zinc finger protein 576)
